Organism: Homo sapiens
Source: Harmonizome
Protein-protein interactions from low-throughput or high-throughput studies aggregated by Pathway Commons from the following databases: Reactome, NCI Pathways, PhosphoSite, HumanCyc, HPRD, PANTHER, DIP, BioGRID, IntAct, BIND, Transfac, MiRTarBase, Drugbank, Recon X, Comparative Toxicogenomics Database, and KEGG

## FAM72B
family with sequence similarity 72, member B.  (NCBI Entrez Gene Database, 653820)
Genes: UBC

## MDGA1
MAM domain containing glycosylphosphatidylinositol anchor 1.  (NCBI Entrez Gene Database, 266727)
Genes: LNX2

## ABLIM2
actin binding LIM protein family, member 2.  (NCBI Entrez Gene Database, 84448)
Genes: ABRA, ACTA1, NRF1, SREBF2, TTN

## IFT81
intraflagellar transport 81.  (NCBI Entrez Gene Database, 28981)
Genes: APP, IFT88, UBC

## LRRC69
leucine rich repeat containing 69.  (NCBI Entrez Gene Database, 100130742)
Genes: UBC

## LGALSL
lectin, galactoside-binding-like.  (NCBI Entrez Gene Database, 29094)
Genes: ACD, ELAVL1, TERF2IP, TINF2, UBC

## UTP11L
UTP11-like, U3 small nucleolar ribonucleoprotein (yeast).  (NCBI Entrez Gene Database, 51118)
Genes: HNF4A, SUMO2, UBC

## ZNF385B
zinc finger protein 385B.  (NCBI Entrez Gene Database, 151126)
Genes: BMI1

## FAM160B2
family with sequence similarity 160, member B2.  (NCBI Entrez Gene Database, 64760)
Genes: APP

## MFSD5
major facilitator superfamily domain containing 5.  (NCBI Entrez Gene Database, 84975)
Genes: CREB3, GLP1R, PEX19, UBC, XRN1

## ARL14
ADP-ribosylation factor-like 14.  (NCBI Entrez Gene Database, 80117)
Genes: ARL14EP, PIP5K1A, PSD4, SMURF1, UBE2G2

## GDPGP1
GDP-D-glucose phosphorylase 1.  (NCBI Entrez Gene Database, 390637)
Genes: ELAVL1, NRF1, UBC

## METTL2B
methyltransferase like 2B. This gene is a member of a family of methyltransferases that share homology with, but are distinct from, the UbiE family of methyltransferases. Alternatively spliced variants which encode different protein isoforms have been described; however, not all variants have been fully characterized. [provided by RefSeq, Jul 2008] (NCBI Entrez Gene Database, 55798)
Genes: APP, HNF4A, UBC

## TRIM42
tripartite motif containing 42. This gene encodes a member of the tripartite motif (TRIM) family. The TRIM motif includes three zinc-binding domains, namely a RING, a B-box type 1 and a B-box type 2, and a coiled-coil region. [provided by RefSeq, Jul 2008] (NCBI Entrez Gene Database, 287015)
Genes: ARNT2, MVP, PPP1CA

## PBLD
phenazine biosynthesis-like protein domain containing.  (NCBI Entrez Gene Database, 64081)
Genes: BAG3, STRAP, TRIP13, UBC

## SP5
Sp5 transcription factor.  (NCBI Entrez Gene Database, 389058)
Genes: NKX3-1

## DZIP1L
DAZ interacting zinc finger protein 1-like.  (NCBI Entrez Gene Database, 199221)
Genes: APP, DAZ1, UBC

## FAM200A
family with sequence similarity 200, member A. This gene encodes a protein of unknown function. The protein is weakly similar to transposase-like proteins in human and mouse. [provided by RefSeq, Jul 2008] (NCBI Entrez Gene Database, 221786)
Genes: APP

## AP5B1
adaptor-related protein complex 5, beta 1 subunit.  (NCBI Entrez Gene Database, 91056)
Genes: AP5M1, AP5S1, CALCOCO2, KCNRG, PDLIM7, UBC

## ZNF433
zinc finger protein 433.  (NCBI Entrez Gene Database, 163059)
Genes: UBC

## LRRC24
leucine rich repeat containing 24.  (NCBI Entrez Gene Database, 441381)
Genes: NRF1

## SLC35F2
solute carrier family 35, member F2.  (NCBI Entrez Gene Database, 54733)
Genes: ELAVL1, UBC

## WDR25
WD repeat domain 25.  (NCBI Entrez Gene Database, 79446)
Genes: PSME3

## TMUB2
transmembrane and ubiquitin-like domain containing 2.  (NCBI Entrez Gene Database, 79089)
Genes: HNF4A, UBC

## LMF2
lipase maturation factor 2.  (NCBI Entrez Gene Database, 91289)
Genes: FBXO6, UBC

## MGP
matrix Gla protein. The protein encoded by this gene is secreted and likely acts as an inhibitor of bone formation. The encoded protein is found in the organic matrix of bone and cartilage. Defects in this gene are a cause of Keutel syndrome (KS). Two transcript variants encoding different isoforms have been found for this gene. [provided by RefSeq, Jun 2010] (NCBI Entrez Gene Database, 4256)
Genes: BMP2

## ATP9B
ATPase, class II, type 9B.  (NCBI Entrez Gene Database, 374868)
Genes: UBC

## REM2
RAS (RAD and GEM)-like GTP binding 2.  (NCBI Entrez Gene Database, 161253)
Genes: TINF2

## ASH1L
ash1 (absent, small, or homeotic)-like (Drosophila). This gene encodes a member of the trithorax group of transcriptional activators. The protein contains four AT hooks, a SET domain, a PHD-finger motif, and a bromodomain. It is localized to many small speckles in the nucleus, and also to cell-cell tight junctions. [provided by RefSeq, Jul 2008] (NCBI Entrez Gene Database, 55870)
Genes: H3-3A, H3C2, NRF1, SMAD7, SUMO2, UBC

## CTRC
chymotrypsin C (caldecrin). This gene encodes a member of the peptidase S1 family. The encoded protein is a serum calcium-decreasing factor that has chymotrypsin-like protease activity. Alternatively spliced transcript variants have been observed, but their full-length nature has not been determined. [provided by RefSeq, Jul 2008] (NCBI Entrez Gene Database, 11330)
Genes: NEDD8, PHKG1, PLAUR, SERPINA3, SPINK1, ST13


Collection: Pathway Commons Protein-Protein Interactions
